regulation of meiotic nuclear division
Schizosaccharomyces pombe, Gene Ontology annotations

Any process that modulates the frequency, rate or extent of meiotic nuclear division, the process in which the nucleus of a diploid cell divides twice forming four haploid cells, one or more of which usually function as gametes.

Identifier: GO:0040020
Parent terms: is a regulation of cell cycle process; is a regulation of meiotic cell cycle; is a regulation of nuclear division
Regulates: regulates meiotic nuclear division
Child terms with annotated genes: negative regulation of meiotic nuclear division (7); positive regulation of meiotic nuclear division (2); regulation of meiosis I (4)
Aspect: biological process
Evidence codes: ISO sequence orthology

Genes annotated directly (1):
- pit1 (serine/threonine protein kinase Pit1): involved in, ISO

Further genes annotated to more specific terms (8):
atf1, bub1, chk1, mad2, mek1, rad3, sos7, spc7
